Organism: Mus musculus
Source: UniBind robust binding sites (part 3 of 3)
Method: ChIP-seq peaks with a well-placed motif match, within 1000 bases of a transcription start site; from most of the collection's experiments

Genes with a site, most supported first, continued:
Gm43542, ENSMUSG00000106314, Gm42891, Plppr4, ENSMUSG00000097311, Gm37773, Gm43300, Ptbp2, ENSMUSG00000094593, Tlcd4, ENSMUSG00000106455, ENSMUSG00000057359, Mir760, Synpo2, Gm42824, ENSMUSG00000087726, ENSMUSG00000086679, D030025E07Rik, Ostc, Gm43349, Lef1, Papss1, Gm42876, Npnt, Ppa2,
Gm43254, ENSMUSG00000105595, Ube2d3, 4930539J05Rik, Nfkb1, ENSMUSG00000104710, Gm4861, Gm16559, Gm31211, Gm43826, Gm19166, Gm43612, Gm33651, Lmo4, ENSMUSG00000104903, ENSMUSG00000085773, Dnai3, Mcoln3, Spata1, Gm10288, Adgrl2, Gm43617, ENSMUSG00000105035, Fubp1, Usp33,
Rpl29-ps1, ENSMUSG00000064731, Gm42541, Gm26456, ENSMUSG00000105803, Gm6520, Gm43487, Rpe65, ENSMUSG00000055216, Fam110b, Ubxn2b, Gm11803, 8430436N08Rik, ENSMUSG00000079993, Gm11810, Virma, ENSMUSG00000084518, Pdp1, Tmem67, Rbm12b2, Cibar1, ENSMUSG00000086068, Gm11837, Gm11844, Gm11845,
Mir6400, Gm37355, Gm11854, ENSMUSG00000083660, Gm11875, Gm24607, ENSMUSG00000046219, Ufl1, ENSMUSG00000083737, Gm11903, Epha7, ENSMUSG00000087316, Cnr1, Akirin2, ENSMUSG00000088338, ENSMUSG00000083983, Dnaja1, Mir207, Bag1, Chmp5, Dcaf12, Ubap1, Dnajb5, Vcp, Unc13b,
Ccdc107, Clta, ENSMUSG00000088532, Aldh1b1, ENSMUSG00000082242, ENSMUSG00000081152, Tex10, Gm22685, Gm12461, Gm12465, Smc2, Smc2os, ENSMUSG00000084380, Or13c3, Gm12469, ENSMUSG00000087077, Txndc8, Musk, Ecpas, Gm12543, Mup5, Mup20, Gm11480, Mir455, Atp6v1g1,
Tex53, Tnfsf15, Gm11220, Gm11403, Brinp1, Gm11227, Gm11228, Msantd5f9, ENSMUSG00000099334, Gm26379, ENSMUSG00000081438, ENSMUSG00000084311, ENSMUSG00000082179, Gm11408, ENSMUSG00000083219, Mpdz, Frem1, Gm11185, Gm12421, ENSMUSG00000086413, Gm12550, ENSMUSG00000077597, Rraga, Ifna14, Gm12601,
Gm49891, Wincr1, Gm26490, Gm12636, Gm25244, Elavl2, ENSMUSG00000085209, ENSMUSG00000081030, Fggy, Cyp2j12, ENSMUSG00000048747, Gm24203, Gm12681, Jak1, Gm25124, Gm12797, C130073F10Rik, Gm12790, Mier1, Ttc4, Tmem59, Tceanc2, Czib, ENSMUSG00000083957, Gm22345,
Gm12741, 8030443G20Rik, Gm12961, Tspan1, Nasp, Gm25137, Tesk2, Dynlt4, ENSMUSG00000083446, Dph2, Gm23382, Kdm4a, Cdc20, Or10ak7, ENSMUSG00000086683, Mir1957a, Ermap, Gm12898, P3h1, Hivep3, Rlf, Cap1, ENSMUSG00000086153, ENSMUSG00000089588, ENSMUSG00000087307,
ENSMUSG00000086275, Gm12915, 1700125G02Rik, Oscp1, Stk40, Gm25323, Ago4, Clspn, Gm12936, 5730409E04Rik, Psmb2, Gm12937, Gm12941, Gm12968, ENSMUSG00000087575, Ccdc28b, ENSMUSG00000073753, Epb41, Snora73a, Snora73b, Snhg3, Ppp1r8, Fam76a, Ahdc1, Pithd1,
Gm24362, Eloa, Gm13013, Htr1d, Luzp1, Kdm1a, Gm13010, Usp48, ENSMUSG00000083238, 4933427I22Rik, Gm13026, Rcc2, Mir7021, Oog4, ENSMUSG00000044377, Gm13085, Gm13224, Gm42346, Gm13230, LOC118568704, Gm13222, Zfp268, Gm13234, Zfp992, ENSMUSG00000082599,
Zfp534, Zfp984, Gm20707, Gm13203, ENSMUSG00000085787, Lrrc47, Cfap74, Gnb1, Tmem278, Gm43529, Gm15772, ENSMUSG00000104891, Gatad1, Tmbim7, ENSMUSG00000083921, Gm43112, Gm43623, ENSMUSG00000105864, ENSMUSG00000104716, Gm24686, Gm24525, Gm43478, ENSMUSG00000105068, ENSMUSG00000114430, Dmtf1,
Gm24666, Gm42455, Gm10482, ENSMUSG00000100895, Gm38242, Sema3a, ENSMUSG00000089244, Gm42446, Gm9758, Gm52805, Speer4cos, Gm43490, ENSMUSG00000096882, Gm42660, ENSMUSG00000096346, Gm24512, ENSMUSG00000105029, Slc4a2, Cdk5, 1700022A21Rik, Prkag2os1, Galnt11, ENSMUSG00000054116, Gm26608, Gm42570,
Gm43386, ENSMUSG00000106229, Gm42798, Rbks, Gm43810, Gm17130, ENSMUSG00000081618, ENSMUSG00000097271, ENSMUSG00000106868, Gm25918, Gm42848, Mir7689, Bloc1s4, Gm43701, ENSMUSG00000057290, Msx1, Stx18, ENSMUSG00000106851, Hs3st1, Nkx3-2, C1qtnf7, Gm43114, Gm36017, Gm42520, Gm43601,
Gm43426, Mir218-1, Gm43829, Gm43321, ENSMUSG00000057577, Gm43318, Gm42770, Gm43048, Gm43670, Gm42461, ENSMUSG00000105423, ENSMUSG00000104635, Gm43605, Gm43177, Zcchc4, 5033403H07Rik, Stim2, Gm23015, Gm8115, Gm6615, Gm42635, ENSMUSG00000100557, 4930459L07Rik, Gm8182, Tbc1d1,
Gm43721, Gm43836, Gm42565, Gm42564, Wdr19, Gm42645, Rhoh, Chrna9, ENSMUSG00000093070, Gm43323, Rbm47, Gm43794, Gm43281, Gm42735, ENSMUSG00000106837, Gm23605, Gm42850, Yipf7, Gm23661, Gm43139, Cnga1, Gm43717, Fryl, Sgcb, Gm43799,
Gm42599, Lnx1, Pdgfra, Gm28865, Gm42666, Cracd, Gm25756, Gm23429, Gm43084, ENSMUSG00000094833, Tmprss11c, Tmprss11f, Tmprss11e, Gm5869, Gm31230, Ugt2a3, ENSMUSG00000104664, Sult1b1, Sult1e1, Csn2, Odam, Smr2l, Gm43515, Adamts3, Gm43086,
Gm42530, ENSMUSG00000106712, G3bp2, Gm23031, ENSMUSG00000088777, Shroom3, Ccng2, ENSMUSG00000053208, Pramel48, Gm42714, Gm42605, ENSMUSG00000104545, Prkg2, ENSMUSG00000089062, Plac8, ENSMUSG00000105965, Gm20484, Gm43272, ENSMUSG00000106586, Arhgap24, ENSMUSG00000104684, Slc10a6, ENSMUSG00000095133, ENSMUSG00000082527, Gm43333,
Dspp, ENSMUSG00000106438, ENSMUSG00000095052, Gm43421, ENSMUSG00000106554, n-R5s173, Btbd8, 1700028K03Rik, Gm26692, 4930428O21Rik, Gm43083, Rnf212, Vmn2r17, Crlf2, Zfp932, ENSMUSG00000090963, Zfp605, ENSMUSG00000095178, ENSMUSG00000099219, Gm27680, ENSMUSG00000104538, Asphd2, Grk3, Gm22740, Ficd,
Acacb, 2210016L21Rik, Pop5, ENSMUSG00000094377, Bicdl1, Cit, ENSMUSG00000086945, ENSMUSG00000107237, Pebp1, Gm26411, Spring1, Rnft2, Gm43051, Gm31314, ENSMUSG00000106991, Trafd1, Gm42020, Mapkapk5, Adam1a, Gm42878, ENSMUSG00000105795, Gm43359, Anapc5, Rhof, Mlxip,
Gm15747, Il31, Gm15751, Gm49027, Vps33a, Gm24840, Gm42425, Ddx55, ENSMUSG00000104932, Bri3bp, Gm42495, Rimbp2, Zfp11, Mrps17, Psph, Cct6a, Rabgef1, Gtf2ird2, Syna, Upk3b, Actl6b, Mospd3, ENSMUSG00000105408, Nyap1, ENSMUSG00000106435,
ENSMUSG00000089783, Gm43645, Nxpe5, Get4, Gm43195, Mrm2, Nudt1, Mir7038, Gm43556, Spdye4b, Rbak, ENSMUSG00000105542, Gm25091, Gm23202, Rasl11a, Mtif3, Mir7k, Gm26597, Katnal1, Gm43600, ENSMUSG00000108207, Gm15408, Uspl1, Hsph1, Gm43452,
Gm43598, Stard13, ENSMUSG00000054622, Gm42906, Gm42960, Gm44424, ENSMUSG00000098846, ENSMUSG00000098963, Gm27190, ENSMUSG00000099178, Gm44048, ENSMUSG00000107844, C1galt1, Gm18421, ENSMUSG00000107847, ENSMUSG00000083794, Thsd7a, Gpr85, Gm44412, ENSMUSG00000085264, Met, Gm43228, Ankrd7, Gm42581, Gm26373,
Gm42584, Gm43630, Gm5989, Gm20756, ENSMUSG00000107127, Gm24691, Gm26021, Flnc, Irf5, Strip2, Zc3hc1, Cpa4, Copg2, ENSMUSG00000085321, 2210408F21Rik, ENSMUSG00000083728, Slc35b4, Akr1b1, Bpgm, Gm13860, Gm23273, Akr1d1, Ubn2, Gm15697, Luc7l2,
Gm43479, Rab19, Gm26807, Ssbp1, Clec5a, Gm38276, Gm29588, Gm4744, Trbv12-1, Trbv12-2, Trbv16, Trbv17, Trbv20, ENSMUSG00000102988, Trbv24, Prss3l, Or2r3, Tcaf1, Or2f2, ENSMUSG00000087766, Or2a5, ENSMUSG00000108193, ENSMUSG00000108149, Or2a14, ENSMUSG00000107469,
Or2a20, Gm43879, ENSMUSG00000107414, Gm43875, Gm18484, Rny1, Mir704, ENSMUSG00000094557, Malsu1, Npvf, ENSMUSG00000108236, Hoxa1, Hotairm1, ENSMUSG00000098537, ENSMUSG00000098683, ENSMUSG00000098969, ENSMUSG00000099270, Gm15054, Gm24355, Gm4872, Gm5306, Ggct, Ppp1r17, Pde1c, Vmn1r5,
Vmn1r13, Vmn1r16, Vmn1r20, ENSMUSG00000093535, Ppm1k, ENSMUSG00000092903, ENSMUSG00000107627, Gm37397, Vmn1r-ps19, Gm44016, Vmn1r-ps21, Herc3, Gm19165, Nasp-ps1, Grid2, ENSMUSG00000108242, Gm44071, Gm44038, Gm44060, Tnip3, ENSMUSG00000092394, Vmn1r34, ENSMUSG00000108231, Gm25260, Gm9728,
Igkv9-123, Igkv11-118, Igkv11-114, ENSMUSG00000076530, ENSMUSG00000106309, Igkv12-89, Igkv13-76, Igkv12-46, Igkv12-44, Igkv12-38, Spmip9, Reep1, Gm19078, Rnf181, Particl, Gm15402, Gm22283, ENSMUSG00000107612, Gm44286, Reg3b, Reg3d, ENSMUSG00000086739, Gm44241, Gm44145, Dctn1,
Mob1a, ENSMUSG00000088031, Gm6342, Gm43919, Zfp638, Noto, ENSMUSG00000040078, Gm7542, Gm44941, 1600020E01Rik, ENSMUSG00000093162, Gkn2, Gm45140, Gm44187, Rab7, Sec61a1, Gm44430, ENSMUSG00000087799, Vmn1r-ps29, Vmn1r51, Gm43891, Slc41a3, Hdac11, Fbln2, Nr2c2,
Gm43997, Suclg2, Eogt, Gm44065, ENSMUSG00000094510, Mitf, Foxp1, Gm43942, Gm43946, Gm44422, Gm26022, Gm44429, Gm44101, Arl8b, Atp2b2, ENSMUSG00000107411, Gm44332, Gm53039, Tamm41, Pparg, Gm44079, Tsen2, Mkrn2os, Zfand4, Gm44103,
Or13a1, Gm43929, Adipor2, Erc1, Rad52, ENSMUSG00000097831, Gm16199, Gm24592, ENSMUSG00000088763, Bcl2l13, Tuba8, Slc6a13, Mug7-ps, M6pr, Phc1, A2ml1-ps, ENSMUSG00000089931, Gm5316, Gm44132, Clec4d, Gm18840, Eno2, Cops7a, ENSMUSG00000065765, Ing4,
Gm44597, Cd9, ENSMUSG00000101162, Gm29009, ENSMUSG00000107243, Mir7233, 9330102E08Rik, Itfg2, Stambp-ps1, Gm44215, Clec2d, Klrc1, Tas2r106, ENSMUSG00000107731, Tas2r121, Tas2r145-ps3, Gm44142, Tas2r125, Tas2r140, Smim10l1, Gm45769, Gm44247, Gm6375, ENSMUSG00000108196, Pbp2,
Gm44274, ENSMUSG00000107567, Dera, 4922502N22Rik, ENSMUSG00000107679, Gm43940, ENSMUSG00000107487, Gm44155, Cmas, Sult6b2, Gm7457, C2cd5, ENSMUSG00000072679, ENSMUSG00000072677, Sox5os3, Lmntd1, Gm43909, Ccdc91, ENSMUSG00000072660, ENSMUSG00000086019, Bicd1, Gm44043, Tfpt, Prpf31, Tsen34,
Mboat7, Dnaaf3, Gm24537, Rpl28, Nat14, Vmn1r61, Vmn1r-ps45, Vmn1r-ps46, ENSMUSG00000109080, Zfp582, Or2bd2, Or6z3, Gm7587, Gm44586, ENSMUSG00000109177, Zfp954, ENSMUSG00000110105, ENSMUSG00000098900, Gm18193, Vmn1r68, Vmn1r-ps51, ENSMUSG00000109595, Vmn1r-ps58, Gm18597, Vmn1r-ps63,
Zfp606, Ranbp2-ps1, Ranbp2-ps2, Ranbp2-ps3, Ranbp2-ps5, Ranbp2-ps6, Ranbp2-ps11, Ranbp2-ps12, Crx, Crxos, Napa, Gm45409, Ppp5c, Gm7287, Mypop, ENSMUSG00000074355, Qpctl, Apoc2, Vmn1r171, Vmn1r175, Gm10175, Vmn1r181, V1rd19, Smg9, Pinlyp,
Xrcc1, Tex101, Rps19, ENSMUSG00000108518, ENSMUSG00000108415, Gm23921, Gm45228, Snrpa, Actmap, Sertad1, Zfp59, Psmc4, Pak4, Samd4b, 2200002D01Rik, Gm17199, Zfp27, Gm5113, Capns1, 2200002J24Rik, Gm12773, Gm12779, ENSMUSG00000086631, ENSMUSG00000100068, Nudt19,
ENSMUSG00000097509, Ankrd27, Zfp536, Gm33989, Gm50466, ENSMUSG00000101449, Gm21028, Zfp715, Gm44539, 2410002F23Rik, ENSMUSG00000096296, Kcnc3, ENSMUSG00000109491, Vrk3, Zfp473, Med25, Saxo3, Plekha4, Ppp1r15a, Emp3, ENSMUSG00000094229, Mir7056, Mrgprx3-ps, Gm2707, Gm5733,
Gm18349, ENSMUSG00000101622, Gm5734, ENSMUSG00000101543, Slc6a5, Gm18642, Gm44853, 9330162G02Rik, ENSMUSG00000095713, ENSMUSG00000094667, ENSMUSG00000093958, ENSMUSG00000094524, Snord107, Snrpn, Mir344d-1, ENSMUSG00000095010, ENSMUSG00000093019, Mir344e, ENSMUSG00000094173, ENSMUSG00000093170, Mir344b, Mir344, Mir344g, A330076H08Rik, ENSMUSG00000072460,
Vmn2r-ps61, Gm45212, ENSMUSG00000109329, ENSMUSG00000080609, Fam169b, ENSMUSG00000086628, 4930402F11Rik, ENSMUSG00000089401, Gm17988, ENSMUSG00000108427, Gm37620, Gm28744, A730056A06Rik, Gm44553, ENSMUSG00000089391, ENSMUSG00000108570, Gm44902, AU020206, Kif7, ENSMUSG00000108506, Furin, ENSMUSG00000083774, Gm45088, Gm7957, ENSMUSG00000109290,
Cfap161, Gm39043, Gm44928, ENSMUSG00000092263, Rps13-ps2, Ccdc89, Crebzf, Tmem126a, Gm44907, Tmem126b, Gm45182, Gm24552, Gm44681, ENSMUSG00000109037, Gm45130, ENSMUSG00000065875, Rsf1os1, Mir326, Gm44551, Kcne3, Gm34821, Mrpl48, Rab6a, ENSMUSG00000109171, Gm7027,
Art2b, Or52b4i, Or51f1, Or51h5, Or51g1, Or51a44-ps1, Or51f1d, Or51f1e, Or52ad1, Or52s19, ENSMUSG00000080367, Or51l14, Or51ah3, Or51b6b, Or51b6, Or51i2, Or51a42, Trim6, Trim30a, Or52ac1, Or52n2c, Or52e7, Or56a3, Fhip1b, Gm45885,
Gm45632, Or2ag12, Gm44857, Or2ag2b, ENSMUSG00000109861, Or5p55, ENSMUSG00000108844, Or10ab4, Or5p65-ps1, Or5p66, Or10ab5, Lmo1, Gm5338, Gm23345, Mical2, Tead1, ENSMUSG00000106046, Sox6, Plekha7, ENSMUSG00000108650, Gm44777, Gm45033, Arl6ip1, Gm44763, Gp2,
Gm37518, Gm32916, ENSMUSG00000108697, ENSMUSG00000088299, ENSMUSG00000045928, Mir7059, Nupr1, Sgf29, 2510046G10Rik, Bola2, Ino80e, Hirip3, ENSMUSG00000088660, Dctpp1, ENSMUSG00000074184, Snora30, Gm44850, ENSMUSG00000093125, Inpp5f, Gm16044, Sec23ip, Gm44672, ENSMUSG00000080363, ENSMUSG00000082988, Fam53b,
Zranb1, Mmp21, ENSMUSG00000108478, Nps, Gm45339, Gm45440, Ebf3, Echs1, Bet1l, Gm45785, Ifitm2, Gm45717, Lmntd2, Chid1, Th, ENSMUSG00000098857, Gm38065, Cars1, ENSMUSG00000086828, Cttn, Fgf15, Tpcn2, Saxo5, Pcp2, ENSMUSG00000087876,
Zfp958, ENSMUSG00000109448, Shcbp1, Gm6426, Gm44909, ENSMUSG00000109566, Gm31135, ENSMUSG00000108941, Gm39127, ENSMUSG00000064618, Gm44956, ENSMUSG00000084783, Cars2, Gm18991, ENSMUSG00000081951, Gm25014, Slc9d1, Dcun1d2, Gm45410, Tmem255b, Gm45520, Dlgap2, Gm35392, Gm45676, Gm45675,
Gm25665, Angpt2, Defb34, Defb5, Gm15357, 6820431F20Rik, Defb52, Defa-ps10, Defb9, Fam90a1a, Tpte, Adam3, Adam9, Gm31045, Gm45342, ENSMUSG00000110127, Lsm1, Bag4, Gm50479, ENSMUSG00000109680, Brf2, Chrna6, Gm38572, Purg, Gtf2e2,
ENSMUSG00000049476, Gm45817, Saraf, Tnks, Lrp13, Gm26150, Dlc1, Mtus1, Gapdh-ps14, 2810404M03Rik, ENSMUSG00000077755, Adam34, Gm19855, ENSMUSG00000110260, Gm45457, Lrp2bp, Ankrd37, Gm45255, Gm30931, Acsl1, Stox2, Gm45537, Rwdd4a, Trappc11, E030037K01Rik,
Gm45697, Gm45389, Gm24929, Gm45388, ENSMUSG00000052825, ENSMUSG00000084498, Gpm6a, Hmgb2, Gm45644, ENSMUSG00000085254, Galntl6, ENSMUSG00000110381, ENSMUSG00000109797, Clcn3, Nek1, Gm45483, 4930512H18Rik, Gm45461, Gm18645, Tll1, Cpe, ENSMUSG00000109879, Psd3, Gm45739, Zfp930,
ENSMUSG00000110538, Gm10033, Gm25661, Zfp866, Gm20422, ENSMUSG00000076199, Hmox1, ENSMUSG00000049891, ENSMUSG00000110410, Arhgap10, ENSMUSG00000097882, Ttc29, ENSMUSG00000064926, Gm5354, Gm25138, Noazfp, Gm18212, Ndufb7, Dcaf15, Rad23a, Calr, ENSMUSG00000087685, Klf1, Dhps, Zfp791,
Gm45317, ENSMUSG00000090043, Gm27168, Gm2716, ENSMUSG00000062704, Cyld, Mir8110, Gm45640, Gm6658, Chd9, Gm45662, Gm45293, ENSMUSG00000099812, Lpcat2, ENSMUSG00000109669, Gm45909, Gm45764, Mt2, Gm45774, Ccdc102a, Gm45757, Katnb1, Kifc3, Gins3, Pdp2,
ENSMUSG00000023737, Gm8798, Zdhhc1, Edc4, Nqo1, Gm16349, Gm45795, ENSMUSG00000090217, 6430548M08Rik, Gse1, Mir7687, 1700016A09Rik, ENSMUSG00000110631, Banp, Gm27011, Zfpm1, Zc3h18, ENSMUSG00000110656, Piezo1, ENSMUSG00000095762, Ankrd11, Rhou, Gm45732, Gm24459, Zfp1006,
Gm23275, Cwf19l2, ENSMUSG00000080511, Kbtbd3, Msantd4, Pdgfd, Ddi1, Mmp3, Mmp27, ENSMUSG00000074516, Gm47333, Gm24455, Gm24299, Gm48142, Gm48141, Cep295, Smco4, ENSMUSG00000090602, ENSMUSG00000111405, Or7g17, Or7g19, Or7g23, Or7g25, Olfr852-ps1, Or7g33,
Zfp317, Or7e175, Or7d9, Zfp846, Olfm2, Mir7081, Tmed1, AB124611, Gm10701, Gm48255, Septin7, Gm8049, Eepd1, Glb1l2, Gm48901, Prdm10, 4930517E14Rik, Gm31497, Gm39317, Gm37474, Gm27240, ENSMUSG00000066771, Gm3434, Gm27219, Pknox2,
Slc37a2, Gm48081, Robo3, Siae, ENSMUSG00000110602, Or8c17, Or8b1c, Or8b1, Olfr908, Or8b50, Vwa5a, Gm19709, Or8g27, Or8g20, Or10d1b, Or8g53, Or8g37, Or10g7, Or10g9, Gm48294, 4930546K05Rik, Sc5d, Pou2f3, D630033O11Rik, Gm36855,
Gm48604, H2ax, ENSMUSG00000105072, Gm48853, Phldb1, ENSMUSG00000111811, Cep164, Pcsk7, Rnf214, 2900052N01Rik, Gm47153, Gm47213, ENSMUSG00000080401, Gm8907, Gm39336, Pih1d2, Nkapd1, Btg4, Gm8959, Mir6244, Cul5, Gm16124, Dmxl2, Gm47887, Gm23407,
Gm36940, Neil1, Commd4, Gm18996, Scamp5, Scamp2, Cplx3, ENSMUSG00000103486, Gm47271, Celf6, 9230112J17Rik, ENSMUSG00000052143, Rplp1, Gm47262, Anp32a, ENSMUSG00000110768, Gm24289, Gm24347, Ubap1l, Zfp609, Gm55596, Ciao2a, Snx1, Herc1, ENSMUSG00000074232,
BC050972, Gm47047, Tln2, Ice2, Fam81a, Gm24615, ENSMUSG00000104432, ENSMUSG00000061390, ENSMUSG00000098959, Gm36948, Rfx7, 4930509E16Rik, Nedd4, Gm27203, Pigb, Nr1h2-ps, Gm2981, ENSMUSG00000111545, Gm48789, Gm27245, Gm27158, ENSMUSG00000098370, 5730403I07Rik, Cd109, Gm29054,
Hmgn3, Sh3bgrl2, Gm26126, Gm48811, Gm48820, Gm28625, Gm8228, Gm28070, Gm48831, Gm48832, Gm47604, Rwdd2a, Pgm3, Prss35, Cyb5r4, Gm23176, Gm29608, 4930524O08Rik, Gm29605, Plscr1l1, Gm37545, ENSMUSG00000101822, Gm5370, Slc9a9, Gm29395,
Gm16262, Gm19193, ENSMUSG00000097777, Atp1b3, ENSMUSG00000046995, Prr23a4, Faim, Gm1123, 1600029I14Rik, Gm8661, Gm37204, Gm3081, Ppp2r3a, Gm37945, Gm7364, Gm36957, Ryk, ENSMUSG00000065466, Atp2c1, Gm9451, Mir135a-1, ENSMUSG00000086296, Iqcf5, Mst1, Rnf123,
ENSMUSG00000106657, Nicn1, Rhoa, Tcta, Klhdc8b, ENSMUSG00000106208, Gm43732, Gm42433, Mir6236, Ptpn23, Prss44, ENSMUSG00000077156, ENSMUSG00000094677, Eomes, Vill, Dlec1, ENSMUSG00000111720, Gm47068, ENSMUSG00000110751, Lyzl4os, Sec22c, Gm47122, Gm26797, Tcaim, Sacm1l,
Fyco1, Gm21836, ENSMUSG00000081661, Akap4, Gpkow, Otud5, Gm14820, Ssxb15, Ssxb8, Ssxb13, Ssxb5, Ssxb14, Gm14509, Otc, Gm14481, ENSMUSG00000081461, Gm9435, ENSMUSG00000081994, ENSMUSG00000093014, Mir221, Mir222, Gm14636, Gm22783, ENSMUSG00000084186, Rbm10,
Elk1, Spaca5, Gm9439, ENSMUSG00000082175, Tesl1, Ct47, Gm26099, Rhox8, Gm14565, ENSMUSG00000092878, ENSMUSG00000082723, ENSMUSG00000081324, ENSMUSG00000092777, Gm14574, Gm14602, Gm14605, Gm14653, Gm7722, Utp14a, ENSMUSG00000081526, Or5bh3, Rtl8a, ENSMUSG00000081477, Gm26312, Gm14649,
Gm14650, Gm16436, Mcf2, ENSMUSG00000067835, ENSMUSG00000081729, Gm14666, ENSMUSG00000083576, ENSMUSG00000082965, ENSMUSG00000081269, Mir509, Fate1, Mir105, ENSMUSG00000065199, Mecp2, Ikbkg, G6pdx, Gm15362, Gm26125, Gm4989, Gm15367, Cmc4, Dxz4, Gm7155, ENSMUSG00000082827, Gm14748,
Gm14742, Gm8761, Cfap47, ENSMUSG00000083444, ENSMUSG00000084300, Gm14771, Gm14764, ENSMUSG00000081673, Gm18439, ENSMUSG00000082422, ENSMUSG00000080427, ENSMUSG00000082832, Gm16465, Gm24123, Gm23557, Gm14826, ENSMUSG00000105544, ENSMUSG00000082735, ENSMUSG00000081397, Gm14810, Pja1, Gm14816, Gm14828, Tex11, LOC118568451,
Gm22472, Gm25828, ENSMUSG00000093428, Gm26952, ENSMUSG00000099312, ENSMUSG00000103697, Gm6222, ENSMUSG00000083327, Gm6238, Magee2, 5530601H04Rik, Cypt2, Cox7b, Gm14857, Gm9200, ENSMUSG00000080380, Lpar4, Gm14834, Gm14836, ENSMUSG00000081748, 2810403D21Rik, ENSMUSG00000082189, ENSMUSG00000083641, ENSMUSG00000083392, Tex16,
Pof1b, Gm14923, Gm14922, Gm14906, ENSMUSG00000043295, Gm14918, Gm14930, ENSMUSG00000082611, Gm22139, Gm14983, Gm14987, Gm7781, Gm7823, ENSMUSG00000088421, Srpx2, Drp2, Pramex2, Gm6215, Gprasp1, Armcx5, Mir6383, ENSMUSG00000065719, ENSMUSG00000080874, Morf4l2, BC065397,
ENSMUSG00000084118, ENSMUSG00000083053, 4930513O06Rik, Serpina7, ENSMUSG00000083180, Gm15013, ENSMUSG00000082291, ENSMUSG00000082675, ENSMUSG00000083311, Gm4995, Chrdl1, Gm23325, ENSMUSG00000082060, Gm8202, Gm8216, ENSMUSG00000081646, Gm54363, Mir448, Il13ra2, ENSMUSG00000081396, Gm22248, Huwe1, Kdm5c, Kantr, Kctd12b,
ENSMUSG00000083978, Gm15158, Gm8606, Gm23404, ENSMUSG00000089342, Mbtps2, Gm15176, Gm15187, ENSMUSG00000083906, ENSMUSG00000082810, ENSMUSG00000082500, Gm15192, Rai2, ENSMUSG00000065828, Txlng, ENSMUSG00000088369, Gm15215, ENSMUSG00000082598, Asb11, Asb9, ENSMUSG00000080834, Glra2, Frmpd4, ENSMUSG00000083611, Arhgap6,
Gm15245

Transcription factor: Dux (double homeobox)
